Organism: Schizosaccharomyces pombe
Source: PomBase single-locus phenotype annotations

Genes whose perturbation gives this phenotype (15):
- ctp1 (CtIP family endonuclease): ctp1-3A (amino_acid_mutation, Not assayed or wild type, cell growth assay) PMID:19804755; ctp1-K41A (amino_acid_mutation, Not assayed or wild type, cell growth assay) PMID:25580577; ctp1-R32A (amino_acid_mutation, Not assayed or wild type, cell growth assay) PMID:25580577; 1 more
- dna2 (DNA replication endonuclease-helicase Dna2): dna2-C2 (amino_acid_mutation, Not assayed or wild type, cell growth assay) PMID:15485922
- exo1 (exonuclease I Exo1): exo1delta (deletion, cell growth assay) PMID:12861005; exo1delta (deletion, cell growth assay) PMID:18854158; exo1delta (deletion, cell growth assay) PMID:17936710
- lig4 (DNA repair ligase Lig4): lig4delta (deletion, cell growth assay) PMID:21931565; lig4delta (deletion, cell growth assay) PMID:11226171
- mdb1 (BRCT domain protein Mdb1): mdb1-(105-624) (partial_amino_acid_deletion, Overexpression, cell growth assay) PMID:26160178
- mre11 (Mre11 nuclease): mre11-L154D (amino_acid_mutation, Not assayed or wild type, cell growth assay) PMID:18854158; mre11-P93S (amino_acid_mutation, Not assayed or wild type, cell growth assay) PMID:9826747; mre11-N122S (amino_acid_mutation, Knockdown, cell growth assay) PMID:19211838; 2 more
- mus7 (DNA repair protein Mus7/Mms22): mus7delta (deletion, cell growth assay) PMID:17307401
- nbs1 (Mre11 complex BRCT domain subunit Nbs1): nbs1-R27A (amino_acid_mutation, Not assayed or wild type, cell growth assay) PMID:19804755; nbs1-10 (amino_acid_mutation, Not assayed or wild type, cell growth assay) PMID:15964794; nbs1-K45A (amino_acid_mutation, Not assayed or wild type, cell growth assay) PMID:19804755; 1 more
- pcn1 (DNA polymerase delta processivity factor): pcn1-27 (amino_acid_mutation, Not assayed or wild type, cell growth assay) PMID:9563836; pcn1-19 (amino_acid_mutation, Not assayed or wild type, cell growth assay) PMID:9563836; pcn1-10 (amino_acid_mutation, Not assayed or wild type, cell growth assay) PMID:9563836; 1 more
- pdp1 (PWWP domain protein Pdp1): pdp1-F94A (amino_acid_mutation, Endogenous, cell growth assay) PMID:19250904; pdp1-W66A (amino_acid_mutation, Endogenous, cell growth assay) PMID:19250904; pdp1-W65A (amino_acid_mutation, Endogenous, cell growth assay) PMID:19250904; 1 more
- pku70 (Ku domain protein Pku70): pku70delta (deletion, cell growth assay) PMID:14654689; pku70delta (deletion, cell growth assay) PMID:21931565; pku70delta (deletion, cell growth assay) PMID:11226171
- pku80 (Ku domain protein Pku80): pku80delta (deletion, cell growth assay) PMID:18854158; pku80delta (deletion, cell growth assay) PMID:21931565; pku80delta (deletion, cell growth assay) PMID:17936710
- rad50 (DNA repair protein Rad50): rad50-K1187A (amino_acid_mutation, Not assayed or wild type, cell growth assay) PMID:21441914
- wdr70 (WD repeat-containing protein): wdr70delta (deletion, cell growth assay) PMID:27098497
- xlf1 (XRCC4-like factor xlf1): xlf1delta (deletion, cell growth assay) PMID:21931565

Phenotype: normal growth during cellular response to ionizing radiation
A cell population growth phenotype in which vegetative cells grow normally (i.e. indistinguishably from wild type) during a cellular response to ionizing radiation.
Identifier: FYPO:0004229
Synonyms: normal cell population growth during cellular response to ionizing radiation; normal cell population growth during cellular response to IR; normal vegetative cell population growth during cellular response to ionizing radiation
Parent terms: is a normal vegetative cell population growth
